GO term: B cell differentiation
Species: Homo sapiens
Database: Gene Ontology annotations
Description: The process in which a precursor cell type acquires the specialized features of a B cell. A B cell is a lymphocyte of B lineage with the phenotype CD19-positive and capable of B cell mediated immunity.
Identifier: GO:0030183
Synonyms: B lymphocyte differentiation; B-cell differentiation; B-lymphocyte differentiation
Parent terms: is a lymphocyte differentiation; is a B cell activation
Child terms with annotated genes: B cell lineage commitment (2); immature B cell differentiation (13); mature B cell differentiation (24); B cell selection (1)
Aspect: biological process
Evidence codes: IBA biological aspect of ancestor; IC inferred by curator; IDA direct assay; IEA electronic annotation; IEP expression pattern; IMP mutant phenotype; ISS sequence or structural similarity; NAS non-traceable author statement; TAS traceable author statement

Genes annotated directly (36):
- ADAM17 (ADAM metallopeptidase domain 17): involved in, IEA; ISS PMID:10433800
- AICDA (activation induced cytidine deaminase): involved in, NAS PMID:11007475
- BLNK (B cell linker): involved in, NAS PMID:10583958
- CD79A (CD79a molecule): involved in, ISS; IBA; IEA
- CD79B (CD79b molecule): involved in, IBA
- CR2 (complement C3d receptor 2): involved in, IDA PMID:2995485
- FLT3 (fms related receptor tyrosine kinase 3): involved in, ISS; IBA
- FLT3LG (fms related receptor tyrosine kinase 3 ligand): involved in, IMP PMID:38701783; IEA
- FNIP1 (folliculin interacting protein 1): involved in, IMP PMID:32905580
- HDAC4 (histone deacetylase 4): involved in, TAS PMID:12711221
- HDAC5 (histone deacetylase 5): involved in, TAS PMID:12711221
- HDAC9 (histone deacetylase 9): involved in, TAS PMID:12711221
- IL10 (interleukin 10): involved in, NAS PMID:8228801
- IL11 (interleukin 11): involved in, NAS PMID:2145578; NAS PMID:34689057
- IL11RA (interleukin 11 receptor subunit alpha): involved in, NAS PMID:34689057
- IL4 (interleukin 4): involved in, TAS PMID:11418631
- IL6ST (interleukin 6 cytokine family signal transducer): involved in, NAS PMID:34689057
- ITGA4 (integrin subunit alpha 4): involved in, IC PMID:1715889
- ITGB1 (integrin subunit beta 1): involved in, IC PMID:1715889
- KIT (KIT proto-oncogene, receptor tyrosine kinase): involved in, IBA
- KLF6 (KLF transcription factor 6): involved in, NAS PMID:9000136
- MS4A1 (membrane spanning 4-domains A1): involved in, IDA PMID:3925015
- NFAM1 (NFAT activating protein with ITAM motif 1): involved in, ISS PMID:15143214
- NHEJ1 (non-homologous end joining factor 1): involved in, IMP PMID:16439204
- PAX5 (paired box 5): involved in, TAS PMID:10524629
- PIK3CD (phosphatidylinositol-4,5-bisphosphate 3-kinase catalytic subunit delta): involved in, NAS PMID:20200404
- PIK3R1 (phosphoinositide-3-kinase regulatory subunit 1): involved in, NAS PMID:20200404
- PIK3R2 (phosphoinositide-3-kinase regulatory subunit 2): involved in, NAS PMID:20200404
- PIK3R3 (phosphoinositide-3-kinase regulatory subunit 3): involved in, NAS PMID:20200404
- PTPRC (protein tyrosine phosphatase receptor type C): involved in, ISS (occurs in small intestine); ISS (causally upstream of B cell receptor signaling pathway)
- PTPRJ (protein tyrosine phosphatase receptor type J): involved in, ISS (causally upstream of B cell receptor signaling pathway)
- SLC39A7 (solute carrier family 39 member 7): involved in, IMP PMID:30718914; IEA
- TCF3 (transcription factor 3): involved in, NAS PMID:12435739
- TOP2B (DNA topoisomerase II beta): involved in, IMP PMID:31409799; IMP PMID:32128574; IEA
- TPD52 (tumor protein D52): involved in, IEP PMID:15576473; IBA
- VCAM1 (vascular cell adhesion molecule 1): involved in, IC PMID:1715889

Genes annotated directly: involved in, ISS (8):
- CLCF1 (cardiotrophin like cytokine factor 1)
- RAG1 (recombination activating 1)
- RAG2 (recombination activating 2)
- AQP8 (aquaporin 8)
- JAK3 (Janus kinase 3)
- HHEX (hematopoietically expressed homeobox)
- MSH2 (mutS homolog 2)
- PTPN2 (protein tyrosine phosphatase non-receptor type 2)

Genes annotated directly: involved in, IEA (8):
CDH17, EZH2, IKZF3, NCAPH, SMC2, SMC4, TNFSF13B, YY1

Genes annotated directly: involved in, ISS; IEA (11):
ADGRG3, CEBPG, DCAF1, DNAJB9, GPS2, LYL1, PLCG2, RABL3, SLC25A5, ZBTB35, ZBTB7A

Complexes and other annotated entities (6):
- Interleukin 11-mIL11RA-IL-6ST receptor-ligand complex: involved in, NAS PMID:34689057
- Phosphatidylinositol 3-kinase complex class IA, p110delta/p50alpha: involved in, NAS PMID:20200404
- Phosphatidylinositol 3-kinase complex class IA, p110delta/p55alpha: involved in, NAS PMID:20200404
- Phosphatidylinositol 3-kinase complex class IA, p110delta/p55gamma: involved in, NAS PMID:20200404
- Phosphatidylinositol 3-kinase complex class IA, p110delta/p85alpha: involved in, NAS PMID:20200404
- Phosphatidylinositol 3-kinase complex class IA, p110delta/p85beta: involved in, NAS PMID:20200404

Further genes annotated to more specific terms (30):
DOCK11, IRF2BP2, ADAM10, IGHM, SYVN1, MFNG, SPI1, TRAF3IP2, TAOK3, DLL1, IRF8, LFNG, PTK2B, FCGR2B, SPIB, CFB, IL21, ST3GAL1, DOCK10, JMJD1C, POU2AF1, ATM, LRRC8A, SLAMF8, IL6,
NFKBIZ, PHF14, IL40, GPR183, NOTCH2
